Organism: Sus scrofa
Source: Gene Ontology annotations
Aspect: biological process
Evidence codes: IEA electronic annotation

Genes annotated directly (2):
- PLA2G2F (phospholipase A2 group IIF): involved in, IEA
- SERAC1 (serine active site containing 1): involved in, IEA

GO term: phosphatidylglycerol acyl-chain remodeling
Remodeling the acyl chains of phosphatidylglycerol, through sequential deacylation and re-acylation reactions, to generate phosphatidylglycerol containing different types of fatty acid acyl chains.
Identifier: GO:0036148
Synonyms: phosphatidylglycerol acyl-chain remodelling
Parent terms: is a phosphatidylglycerol metabolic process
